regulation of dendritic spine development
Gallus gallus, Gene Ontology annotations

Any process that modulates the rate, frequency, or extent of dendritic spine development, the process whose specific outcome is the progression of the dendritic spine over time, from its formation to the mature structure.

Identifier: GO:0060998
Parent terms: is a regulation of developmental process
Regulates: regulates dendritic spine development
Child terms with annotated genes: positive regulation of dendritic spine development (14); negative regulation of dendritic spine development (2)
Aspect: biological process
Evidence codes: IBA biological aspect of ancestor; IEA electronic annotation

Genes annotated directly (3):
- ARF6 (ADP ribosylation factor 6): involved in, IBA; IEA
- FMR1 (Fragile X messenger ribonucleoprotein 1): involved in, IEA
- PPFIA2 (PTPRF interacting protein alpha 2): involved in, IEA

Further genes annotated to more specific terms (16):
- CAMK1 (calcium/calmodulin dependent protein kinase I)
- NGEF (neuronal guanine nucleotide exchange factor)
- DLG5 (discs large MAGUK scaffold protein 5)
- EURL
- PALM (paralemmin)
- PTPRS (protein tyrosine phosphatase, receptor type S)
- C21orf91 (C21orf91 homolog)
- LLPH (LLP homolog, long-term synaptic facilitation factor)
- RELN (reelin)
- CAPRIN2 (caprin family member 2)
- DBN1 (drebrin 1)
- CUX2 (cut like homeobox 2)
- NEURL1 (neuralized E3 ubiquitin protein ligase 1)
- FOXO6 (forkhead box O6)
- PSEN1 (presenilin 1)
- PAFAH1B1 (platelet activating factor acetylhydrolase 1b regulatory subunit 1)
